Organism: Homo sapiens
Source: Harmonizome dataset COSMIC Cell Line Gene CNV Profiles
Set type: cell line
Association: gene-cell line associations by copy number variation of gene across cell lines
Measurement: copy number variation by microarray

High copy number (228):
LNX1, FIP1L1, DCUN1D4, LNX1-AS1, USP46, LNX1-AS2, SPATA18, SCFD2, CHIC2, GSX2, RPL21P44, PDGFRA, LCE6A, LCE1B, IVL, LCE1C, LCE1A, SMCP, SPRR4, NSUN2, PLEKHG4B, SRD5A1, LRRC14B, LOC100506688, SDHA,
IRX2-DT, CCDC127, NKD2, PDCD6, EXOC3-AS1, MIR4635, UBE2QL1, MIR4457, CLPTM1L, SLC12A7, AHRR, IRX4, IRX2, MED10, SLC9A3-OT1, EXOC3, LINC02145, MIR4456, CEP72, TPPP, MIR4454, NDUFS6, SLC6A19, LOC100996325, MIR4277,
SLC9A3, MRPL36, TRIP13, LPCAT1, CFAP90, SDHAP3, LOC728613, IRX1, SLC6A18, TERT, SLC6A3, ADAMTS16, ROPN1L, MARCHF6, FASTKD3, MTRR, CMBL, CCT5, ANKRD33B, ATPSCKMT, ROPN1L-AS1, DAP, ZDHHC11, DROSHA, LOC729506,
TARS1, MIR4458, BASP1-AS1, C5orf22, MIR4636, TTC33, BASP1, SUB1, RXFP3, NPR3, LOC340113, RPL37, TAS2R1, SEMA5A, CARD6, RETREG1, ZNF622, LOC100506548, PRKAA1, MARCHF11, SNORD72, SNORD123, PTGER4, AMACR, LOC401177,
MYO10, MROH2B, SLC45A2, PLCXD3, C1QTNF3, C7, SLC1A3, LIFR, MIR4637, IL7R, GDNF, C6, OTULINL, MIR3650, SPEF2, EGFLAM, EGFLAM-AS2, LOC100130744, NUP155, RICTOR, DAB2, GDNF-AS1, C9, FYB1, DNAH5,
WDR70, ANKH, EGFLAM-AS4, CPLANE1, LOC153684, CCL28, LOC100506639, HMGCS1, GHR, CAPSL, NIPBL, ANXA2R, FBXO4, OSMR, OXCT1, TRIO, LOC646719, LOC100132356, LOC648987, ZBTB35, RIMOC1, SKP2, UGT3A2, SELENOP, PAIP1,
CCDC152, MIR580, RANBP3L, MRPS30, C5orf34, UGT3A1, FBXL7, TMEM267, LMBRD2, PRLR, BRIX1, RAD1, FGF10, TTC23L, AGXT2, DNAJC21, RAI14, HCN1, NNT, LOC340107, PDGFC, GLRB, UNC5D, PLEKHA2, ZMAT4,
HTRA4, KCNU1, TM2D2, ADAM2, ADAM9, TACC1, ADAM32, RNF5P1, LSM1, LINC03042, LCE1D, LOC100130964, ADAM18, BAG4, STAR, FGFR1, EIF4EBP1, ASH2L, PLPP5, NSD3, LETM2, PLPBP, LOC728024, RAB11FIP1, BRF2,
DDHD2, ERLIN2, ADRB3, ZNF703, ADGRA2, GOT1L1, MIR4278, TENT4A, LOC442132, BRD9, ADCY2, ZFR, MIR4279, MTMR12, ADAMTS12, LOC285692, GOLPH3, PDZD2, CTNND2, LSP1P3, CDH6, PRDM9, CDH10, PMCHL1, CDH9,
CDH18, CDH12, GUSBP1

Low copy number (1):
- UGT2B28 (UDP glucuronosyltransferase family 2 member B28)

Set: NCI-H1703
